sulfiredoxin activity (GO:0032542)
Mus musculus, miEAA, GO Annotations indirect mature

microRNAs (7):
- mmu-miR-3089-5p
- mmu-miR-804
- mmu-miR-24-3p
- mmu-miR-128-3p
- mmu-miR-665-3p
- mmu-miR-1195
- mmu-miR-466i-3p
